Organism: Mus musculus
Source: Alliance of Genome Resources curated wild-type expression
Aspect: anatomical structure

Genes expressed here (8):
- Bgn (biglycan): (TS28, immunohistochemistry) PMID:24272803
- Dcn (decorin): (TS28, immunohistochemistry) PMID:24272803
- Dstyk (dual serine/threonine and tyrosine protein kinase): (TS26, immunohistochemistry) PMID:23862974
- Flna (filamin, alpha): (TS28, immunohistochemistry) PMID:20549728
- Fmod (fibromodulin): (TS28, immunohistochemistry) PMID:24272803
- Ltbp1 (latent transforming growth factor beta binding protein 1): (TS26, knock-in reporter) PMID:21181942
- Lum (lumican): (TS28, immunohistochemistry) PMID:24272803
- Postn (periostin, osteoblast specific factor): (TS28, immunohistochemistry) PMID:18313657

Structure: chordae tendinae
Cord-like tendons connecting the papillary muscles to the leaflets of the mitral and tricuspid valves.
Identifier: EMAPA:36322
Parent terms: part of heart ventricle
